GO term: regulation of Rab protein signal transduction
Species: Rattus norvegicus
Database: Gene Ontology annotations
Description: Any process that modulates the frequency, rate or extent of Rab protein signal transduction.
Identifier: GO:0032483
Parent terms: is a regulation of small GTPase mediated signal transduction
Regulates: regulates Rab protein signal transduction
Aspect: biological process
Evidence codes: IBA biological aspect of ancestor; IEA electronic annotation; ISO sequence orthology; ISS sequence or structural similarity

Genes annotated directly (6):
- Sgsm3 (small G protein signaling modulator 3): involved in, ISS; ISO
- Dennd4a (DENN domain containing 4A): involved in, IBA
- Dennd4b (DENN domain containing 4B): involved in, IBA; IEA; ISO
- Dennd1a (DENN domain containing 1A): involved in, ISO
- Madd (MAP-kinase activating death domain): involved in, IBA; ISO
- Dennd3 (DENN domain containing 3): involved in, IBA
